RARA Signaling in Acute Myeloid Leukemia (M3)
Homo sapiens, Enrichr library Elsevier Pathway Collection

Set type: genes taking part in a curated pathway
Resource: http://www.transgene.ru/disease-pathways/

Genes (29):
AKT1, GSK3B, MYC, SOS1, CCND1, CXCR4, CEBPA, STAT3, JAK1, RARA, GRB2, SPI1, JUP, CCNA1, CRABP1, NPM1, SHC1, FLT3LG, FLT3, PDPK1, KIT, NCOR1, JAK2, CTNNB1, CALR,
STAT5A, NCOR2, KITLG, GATA2
